hypophysis (part 3 of 3)
Sus scrofa, TISSUES (Jensen lab), experiments channel; confidence from 1 to 5

A small oval endocrine organ that is attached to the infundibulum of the brain, consists of an epithelial anterior lobe joined by an intermediate part to a posterior lobe of nervous origin, and produces various internal secretions directly or indirectly impinging on most basic body functions.

Identifier: BTO:0001073
Parent terms: is a endocrine gland; part of cerebellum
Aspect: BrendaTissueOBO

Genes annotated directly: confidence 1, Array, continued:
PDK1, PDK2, PDK3, PDK4, PDLIM3, PDLIM5, PDP1, PDPK1, PDPN, PDPR, PDS5B, PDSS2, PEAK1, PEBP1, PECR, PEG3, PELI2, PELO, PEMT, PEPD, PES1, PEX1, PEX5, PFDN2, PFKFB2,
PFKFB3, PFKFB4, PFKL, PFKP, PFN1, PGAM1, PGAP1, PGD, PGM1, PGM2L1, PGM5, PGP, PGS1, PHACTR2, PHACTR3, PHB1, PHC3, PHETA1, PHETA2, PHEX, PHF11, PHF19, PHF2, PHF8, PHKA1,
PHKA2, PHLDA1, PHRF1, PHTF2, PI4K2A, PI4KA, PI4KB, PIAS3, PIGA, PIGB, PIGC, PIGN, PIGO, PIGP, PIGT, PIH1D1, PIK3AP1, PIK3C2B, PIK3IP1, PIK3R5, PINX1, PIP4K2B, PIP4P1, PIP4P2, PIP5K1A,
PIR, PITPNA, PITPNB, PITPNM2, PITRM1, PJA2, PKD2, PKIA, PLA1A, PLA2G2C, PLA2G7, PLAC9, PLAT, PLBD2, PLCB1, PLCD3, PLCE1, PLCL1, PLD1, PLD2, PLEC, PLEKHA3, PLEKHA5, PLEKHA8, PLEKHB2,
PLEKHF1, PLEKHG3, PLEKHH1, PLEKHM1, PLEKHM2, PLEKHM3, PLIN1, PLK4, PLOD1, PLOD3, PLPBP, PLPP2, PLPP4, PLPPR1, PLPPR5, PLSCR4, PLXNA1, PLXNA4, PLXNB1, PLXNB3, PLXNC1, PM20D1, PMM1, PMP2, PMPCB,
PNP, PNRC1, POC1B, PODXL, POFUT4, POGLUT1, POGZ, POLD3, POLH, POLI, POLR2A, POLR2B, POLR2C, POLR2G, POLR2H, POLR2M, POLR3A, POLR3D, POLR3K, POM121C, POMT2, POP7, POPDC2, POPDC3, POT1,
PPARD, PPARG, PPARGC1A, PPAT, PPCS, PPHLN1, PPIB, PPIE, PPIF, PPIG, PPIL2, PPIL4, PPM1F, PPM1L, PPME1, PPP1R12B, PPP1R14A, PPP1R15A, PPP1R15B, PPP1R36, PPP1R3C, PPP1R7, PPP1R8, PPP2R1B, PPP2R2A,
PPP2R5C, PPP4R2, PPP4R3A, PPP6R1, PPWD1, PRCC, PRDM4, PRDX3, PRELID3B, PREP, PREPL, PREX1, PREX2, PRIMA1, PRKAA1, PRKAB2, PRKAG1, PRKAG2, PRKAR2B, PRKCE, PRKCQ, PRKD1, PRKD3, PRM1, PRMT1,
PRMT2, PRMT5, PRORP, PROX1, PRP4K, PRPF39, PRPF40A, PRPF6, PRPH, PRPS1, PRR13, PRR14L, PRR30, PRRT3, PRRX1, PRRX2, PRSS55, PRUNE1, PSEN1, PSIP1, PSKH1, PSMA3, PSMA4, PSMB1, PSMB3,
PSMB7, PSMC1, PSMC5, PSMD1, PSMD10, PSMD11, PSMD12, PSMD7, PSMD8, PSME1, PSME2, PSME3, PSME4, PSPC1, PTBP3, PTDSS1, PTEN, PTGES2, PTGIS, PTN, PTOV1, PTPN1, PTPN12, PTPN14, PTPN21,
PTPN4, PTPN9, PTPRB, PTPRC, PTPRG, PTPRK, PTRH1, PTTG1IP, PUF60, PUM1, PUM2, PUM3, PUS1, PUS10, PVALB, PWWP3B, PXMP4, PYGB, PYGL, PYGO1, PYROXD1, PYROXD2, PYURF, QRICH1, QTMAN,
R3HDM1, RAB11A, RAB11FIP2, RAB11FIP4, RAB15, RAB1A, RAB22A, RAB23, RAB31, RAB36, RAB3D, RAB3GAP1, RAB3GAP2, RAB40B, RAB4A, RAB6A, RAB8B, RABGAP1L, RABGEF1, RABIF, RACK1, RAD21, RAE1, RAI14, RALA,
RALB, RALBP1, RALGDS, RALGPS1, RALY, RAMP2, RAN, RANBP1, RANBP10, RANBP3, RANGAP1, RAP1GAP2, RAP1GDS1, RAPGEF1, RAPGEF2, RAPGEF5, RAPH1, RARRES2, RASAL2, RASGEF1A, RASGRP3, RASSF2, RASSF4, RASSF8, RB1,
RBAK, RBBP5, RBBP6, RBBP7, RBCK1, RBKS, RBL1, RBL2, RBM10, RBM11, RBM14, RBM15, RBM17, RBM26, RBM41, RBM48, RBM4B, RBM5, RBM6, RBM8A, RBMS1, RBMS2, RBP1, RBPJ, RBSN,
RC3H1, RCAN1, RCAN2, RCBTB1, RCBTB2, RCC2, RCN2, RCOR1, RCOR3, RCSD1, RDH11, RECK, RELCH, RELN, RELT, REM1, REPS1, RER1, RERE, RERG, REST, RET, RETREG1, RETREG2, RETREG3,
RETSAT, REV3L, REXO2, RFC2, RFC3, RFFL, RFLNA, RFLNB, RFX1, RFX3, RGL1, RGL2, RGMA, RGPD4, RGS1, RGS10, RGS16, RGS4, RGS6, RGS7, RHBDD1, RHBDL2, RHOA, RHOH, RHOJ,
RHOQ, RHOT1, RHPN2, RIC1, RIC3, RIC8B, RIDA, RIF1, RILPL1, RILPL2, RIMKLB, RIMS1, RIMS2, RING1, RINL, RIOK3, RIPK2, RIT1, RLF, RLIM, RMDN1, RMI2, RNASEH2B, RNASET2, RND3,
RNF103, RNF11, RNF111, RNF115, RNF125, RNF135, RNF139, RNF141, RNF144A, RNF144B, RNF145, RNF150, RNF152, RNF157, RNF167, RNF170, RNF181, RNF182, RNF19A, RNF2, RNF224, RNF26, RNF38, RNF41, RNF5,
RNF7, RNFT2, RNGTT, RNLS, RNPS1, ROBO1, ROCK1, ROCK2, ROMO1, RORA, RORB, RPA1, RPA3, RPE, RPF2, RPL10A, RPL12, RPL13A, RPL14, RPL21, RPL24, RPL32, RPL34, RPL7, RPLP1,
RPP21, RPP30, RPP38, RPP40, RPRD1B, RPS18, RPS2, RPS25, RPS27, RPS5, RPS6KA2, RPS6KA5, RPS6KB1, RPS6KC1, RPS7, RPS8, RPS9, RPSA, RRAGC, RRAGD, RRAS, RRBP1, RRP15, RSC1A1, RSL1D1,
RSPRY1, RSRC2, RTCB, RTF1, RTF2, RTL1, RTL6, RTN4R, RUFY3, RUNX3, RUSC2, RUVBL1, RWDD2A, RWDD4, RXRB, RYBP, RYR2, S100A11, S100A6, SACK1A, SACM1L, SALL1, SALL2, SAMD4B, SAMD8,
SAMSN1, SAP130, SAP18, SAP30BP, SAP30L, SAR1A, SARM1, SARS1, SBDS, SBF1, SBNO1, SBNO2, SCAF11, SCAF4, SCAF8, SCAI, SCAMP2, SCAMP5, SCAPER, SCARA3, SCARA5, SCARB1, SCARF2, SCCPDH, SCFD1,
SCFD2, SCG3, SCIN, SCLY, SCML1, SCN3A, SCN8A, SCO1, SCPEP1, SCRG1, SCRN1, SCRN2, SCRN3, SCYL2, SDC2, SDC3, SDC4, SDCCAG8, SDE2, SDF2, SDF4, SDK1, SEC11A, SEC11C, SEC14L1,
SEC14L5, SEC22C, SEC23A, SEC23B, SEC23IP, SEC24B, SEC24C, SEC24D, SEC61A1, SEC61A2, SEC63, SELENBP1, SELENON, SELENOT, SEM1, SEMA3D, SEMA5B, SEMA6A, SEMA6D, SEMA7A, SENP1, SENP3, SENP5, SEPTIN2, SEPTIN3,
SEPTIN5, SERBP1, SERPINB1, SERPINB9, SERPINE1, SERPINE2, SERPINF1, SERPINH1, SERTAD2, SERTAD3, SESN1, SESN3, SESTD1, SET, SETBP1, SETD2, SETD5, SETDB2, SETX, SF3A1, SF3A3, SF3B4, SFMBT2, SFRP1, SFRP2,
SFXN4, SFXN5, SGK1, SGK2, SGK3, SGMS1, SGPP1, SGSH, SGSM1, SH2B3, SH3BGRL, SH3BP2, SH3BP5L, SH3D19, SH3GL2, SH3GL3, SH3GLB2, SH3KBP1, SH3PXD2B, SH3YL1, SHANK1, SHISA5, SHISA9, SHOC2, SHPRH,
SHQ1, SIAE, SIDT2, SIKE1, SIN3A, SIPA1L1, SIRT5, SKA2, SKIC2, SKIC8, SKP2, SLA-11, SLA-6, SLA-DQA, SLA-DQB1, SLA2, SLC10A3, SLC10A7, SLC12A6, SLC15A2, SLC16A1, SLC16A10, SLC16A4, SLC16A5, SLC17A5,
SLC18A2, SLC1A2, SLC22A15, SLC22A23, SLC25A1, SLC25A11, SLC25A12, SLC25A13, SLC25A17, SLC25A26, SLC25A27, SLC25A28, SLC25A29, SLC25A3, SLC25A35, SLC25A36, SLC25A38, SLC25A4, SLC25A40, SLC25A43, SLC26A7, SLC29A1, SLC29A3, SLC2A10, SLC2A12,
SLC2A5, SLC2A8, SLC30A1, SLC30A4, SLC30A5, SLC30A7, SLC35B1, SLC35B2, SLC35B3, SLC35B4, SLC35D1, SLC35E3, SLC35E4, SLC35F1, SLC35G1, SLC37A4, SLC38A12, SLC38A5, SLC38A6, SLC39A1, SLC39A11, SLC39A7, SLC39A9, SLC41A1, SLC41A2,
SLC41A3, SLC43A2, SLC44A5, SLC45A1, SLC45A3, SLC4A7, SLC50A1, SLC60A1, SLC61A1, SLC6A17, SLC6A6, SLC71A1, SLC7A2, SLC7A7, SLC7A8, SLC7A9, SLC8A1, SLC8A2, SLC8A3, SLC8B1, SLC9A6, SLC9A8, SLC9A9, SLCO2B1, SLCO3A1,
SLIRP, SLIT2, SLITRK2, SLITRK5, SLMAP, SMAD2, SMAD9, SMAP1, SMARCA1, SMARCA2, SMARCA4, SMARCAD1, SMARCAL1, SMARCB1, SMARCC1, SMARCC2, SMARCD1, SMC3, SMC6, SMCP, SMG5, SMG7, SMIM15, SMNDC1, SMO,
SMOC1, SMOX, SMPD1, SMPD4, SMPDL3A, SMU1, SMYD2, SMYD5, SNAP23, SNAP91, SNAPC1, SNAPC3, SND1, SNF8, SNORC, SNRK, SNRNP200, SNRNP40, SNRNP48, SNRPA, SNRPG, SNW1, SNX1, SNX13, SNX14,
SNX17, SNX18, SNX19, SNX2, SNX29, SNX3, SNX30, SNX5, SNX7, SNX9, SOBP, SOCS3, SOCS4, SOCS5, SORCS1, SORD, SORL1, SOS1, SOX13, SOX17, SP1, SP2, SP3, SP4, SPAG1,
SPAG16, SPART, SPATA13, SPATA17, SPATA6, SPATS2, SPATS2L, SPECC1L, SPG11, SPG7, SPHKAP, SPI1, SPNS2, SPO11, SPOCK1, SPOCK2, SPON1, SPOP, SPOPL, SPPL2A, SPPL3, SPRYD7, SPTAN1, SPTLC1, SQOR,
SRBD1, SRC, SRCAP, SRCIN1, SREK1IP1, SRGAP1, SRGAP2, SRGN, SRP54, SRP72, SRP9, SRPK1, SRPK2, SRPRB, SRPX, SRRT, SRSF10, SRSF11, SRSF12, SRSF2, SRSF4, SRSF5, SRSF6, SRSF7, SRSF9,
SS18, SSB, SSBP1, SSBP4, ssc-miR-1249, ssc-miR-199b-5p, ssc-miR-296-5p, ssc-miR-30a-5p, ssc-miR-455-3p, ssc-miR-769-3p, SSH1, SSH3, SSPN, SSR1, SSR3, SSTR5, ST18, ST3GAL2, ST3GAL3, ST3GAL5, ST6GAL1, ST6GALNAC2, ST7, ST7L, ST8SIA1,
STAG1, STAM, STAM2, STAMBP, STARD3, STARD7, STAT2, STAT5A, STAT5B, STAU1, STK17A, STK17B, STK3, STK35, STK36, STK38, STMN2, STMN4, STOM, STON2, STOX2, STRADB, STRIP2, STRN4, STT3B,
STX2, STX5, STX6, STX7, STXBP1, STXBP5, STXBP6, STYX, SUCLA2, SUCLG1, SUCLG2, SUCO, SUDS3, SUFU, SUGT1, SULF2, SULT4A1, SUN2, SUPT20H, SUPT3H, SUPT4H1, SUPT5H, SUPT7L, SUPV3L1, SURF4,
SUSD6, SV2A, SVIL, SYAP1, SYBU, SYCE2, SYF2, SYN2, SYNC, SYNCRIP, SYNDIG1, SYNE1, SYNE4, SYNGAP1, SYNJ1, SYNJ2, SYNJ2BP, SYNPO2, SYNPO2L, SYT1, SYT12, SYT13, SYTL2, SZRD1, SZT2,
TAB1, TAB3, TADA2A, TADA2B, TADA3, TAF1, TAF15, TAF4, TAF4B, TAF5L, TAFA3, TAGLN, TAGLN2, TAL1, TANC1, TANC2, TAOK2, TAOK3, TAP1, TAPT1, TARBP1, TARDBP, TASOR, TATDN1, TATDN2,
TBC1D12, TBC1D13, TBC1D15, TBC1D17, TBC1D19, TBC1D22B, TBC1D23, TBC1D31, TBC1D5, TBC1D9, TBCCD1, TBCK, TBL2, TBPL1, TCEA1, TCEAL4, TCEANC, TCF25, TCF7L2, TCFL5, TCN2, TCP1, TCP11L2, TCTN1, TDG,
TDRD3, TDRKH, TEAD4, TEK, TENM1, TENT5A, TENT5C, TEP1, TERF1, TERF2, TERF2IP, TESK1, TESK2, TET3, TEX2, TEX261, TEX264, TFAM, TFB1M, TFEB, TFRC, TG, TGFB2, TGFBR1, TGFBR3,
TGFBRAP1, THAP11, THAP5, THBS1, THNSL2, THOC1, THOC2, THOC7, THRB, THSD4, THUMPD3, THY1, TIA1, TIAL1, TIMCC, TIMM21, TIMM50, TIMP1, TIPARP, TIPRL, TJP2, TKT, TLCD3A, TLK1, TLN1,
TLN2, TLR2, TLR4, TM2D2, TM2D3, TM4SF1, TM4SF20, TM6SF1, TM7SF3, TM9SF2, TM9SF4, TMA7, TMBIM1, TMBIM4, TMCC1, TMCC2, TMCC3, TMCO1, TMED8, TMEM115, TMEM116, TMEM127, TMEM128, TMEM131, TMEM132B,
TMEM135, TMEM145, TMEM151A, TMEM165, TMEM167B, TMEM168, TMEM170A, TMEM175, TMEM178B, TMEM181, TMEM184B, TMEM184C, TMEM185A, TMEM191C, TMEM192, TMEM203, TMEM209, TMEM214, TMEM231, TMEM237, TMEM245, TMEM248, TMEM255A, TMEM259, TMEM260,
TMEM263, TMEM268, TMEM33, TMEM41A, TMEM41B, TMEM43, TMEM52, TMEM63A, TMEM63B, TMEM65, TMEM67, TMEM68, TMEM70, TMEM87A, TMEM8B, TMEM98, TMLHE, TMOD3, TMTC1, TMTC3, TMUB1, TMUB2, TMX1, TMX3, TMX4,
TNFAIP3, TNFRSF11A, TNPO1, TNPO2, TNPO3, TNR, TNRC18, TNRC6B, TNRC6C, TNS1, TNS3, TOMM20, TOMM34, TOP1, TOP2B, TOR1AIP1, TOR3A, TOX3, TOX4, TP23, TP53BP1, TP53BP2, TP53INP1, TP53RK, TPBG,
TPI1, TPM1, TPM2, TPMT, TPP2, TPPP, TPPP3, TPRA1, TPRG1L, TPST1, TRA2A, TRA2B, TRADD, TRAF1, TRAM1, TRAM2, TRANK1, TRAPPC2L, TRAPPC4, TRAPPC8, TRAPPC9, TRARG1, TRDMT1, TRERF1, TRIM23,
TRIM24, TRIM27, TRIM33, TRIM44, TRIM47, TRIM59, TRIM8, TRIP11, TRIT1, TRMT10A, TRMT112, TRMT13, TRMT6, TRPM3, TRPM7, TRPS1, TRRAP, TRUB1, TSC1, TSC22D2, TSEN15, TSHZ1, TSKU, TSLIG3A, TSNAX,
TSPAN14, TSPAN33, TTBK1, TTBK2, TTC1, TTC14, TTC28, TTC3, TTC33, TTC39C, TTC7B, TTC9, TTC9C, TTI1, TTI2, TTL, TTLL10, TTLL3, TTLL5, TTYH1, TTYH3, TUBB2B, TUBB4A, TUBG2, TULP4,
TUSC3, TUT7, TVP23C, TWF1, TWSG1, TXN, TXN2, TXNDC11, TXNDC12, TXNL1, TXNRD1, TXNRD2, TYRO3, TYSND1, U2SURP, UAP1, UBA5, UBA6, UBALD1, UBALD2, UBAP2L, UBD, UBE2A, UBE2H, UBE2J1,
UBE2N, UBE2Q1, UBE2W, UBE2Z, UBE3B, UBE3C, UBE4B, UBFD1, UBL5, UBL7, UBLCP1, UBP1, UBQLN4, UBR1, UBR2, UBR3, UBTD2, UBTF, UBXN1, UBXN2B, UBXN4, UBXN7, UCHL3, UCHL5, UFC1,
UFL1, UFM1, UGCG, UGDH, UGGT1, UGP2, UHMK1, UHRF2, UIMC1, ULK1, ULK2, UMPS, UNC45B, UNK, UPF3B, UPRT, UQCC2, UQCR10, UQCRC1, UQCRFS1, UROS, USF1, USF3, USO1, USP1,
USP10, USP12, USP15, USP19, USP2, USP3, USP34, USP35, USP37, USP38, USP4, USP40, USP45, USP6NL, USP8, USPL1, UST, UTP11, UTP23, UTP4, UTRN, UVRAG, UXS1, VAC14, VAMP2,
VAMP3, VAMP4, VANGL2, VAPA, VARS2, VASH1, VAX1, VBP1, VCL, VCPIP1, VDAC2, VEGFA, VEZT, VGLL3, VHL, VIRMA, VKORC1, VKORC1L1, VLDLR, VMA12, VMA21, VPS11, VPS13A, VPS13B, VPS13D,
VPS33A, VPS35, VPS35L, VPS36, VPS37A, VPS39, VPS41, VPS4A, VPS52, VPS53, VPS72, VPS8, VSIG10, VSIR, VSNL1, VSTM2A, VSTM4, VTA1, VTI1A, VTN, VWA5B2, WAPL, WARS1, WASF2, WASF3,
WASHC4, WASL, WBP1, WBP11, WBP1L, WDFY3, WDR11, WDR12, WDR13, WDR19, WDR20, WDR26, WDR35, WDR4, WDR47, WDR48, WDR55, WDR59, WDR7, WDR70, WDR75, WDR86, WDTC1, WHR1, WIPF1,
WIPI2, WNK3, WNT2B, WRN, WT1, WTAP, WWOX, WWP1, WWP2, WWTR1, XBP1, XIAP, XK, XKR6, XPC, XPNPEP1, XPO1, XPO5, XPO6, XPO7, XPOT, XPR1, XRN1, XRN2, YAP1,
YBX1, YBX3, YIPF1, YIPF2, YLPM1, YPEL1, ZBP1, ZBTB10, ZBTB11, ZBTB16, ZBTB22, ZBTB33, ZBTB39, ZBTB41, ZBTB43, ZBTB44, ZBTB6, ZBTB7A, ZBTB7C, ZC3H12C, ZC3H13, ZC3H14, ZC3H15, ZC3H6, ZC3H7A,
ZC3HAV1, ZCCHC14, ZCCHC17, ZCCHC2, ZCCHC7, ZDHHC15, ZDHHC16, ZDHHC17, ZDHHC20, ZDHHC3, ZDHHC6, ZFAND2B, ZFAND5, ZFC3H1, ZFHX3, ZFP1, ZFP14, ZFP30, ZFP36L2, ZFP64, ZFP92, ZFPM2, ZFYVE1, ZFYVE21, ZFYVE9,
ZIC1, ZIC3, ZKSCAN1, ZKSCAN8, ZMAT1, ZMIZ1, ZMIZ2, ZMPSTE24, ZMYM2, ZMYM4, ZMYM5, ZMYND8, ZNF106, ZNF134, ZNF142, ZNF143, ZNF148, ZNF239, ZNF24, ZNF26, ZNF268, ZNF280B, ZNF280C, ZNF281, ZNF287,
ZNF292, ZNF318, ZNF326, ZNF329, ZNF34, ZNF362, ZNF365, ZNF384, ZNF385A, ZNF385D, ZNF398, ZNF423, ZNF436, ZNF445, ZNF462, ZNF507, ZNF511, ZNF512, ZNF518B, ZNF521, ZNF536, ZNF565, ZNF572, ZNF583, ZNF606,
ZNF609, ZNF618, ZNF671, ZNF674, ZNF684, ZNF70, ZNF703, ZNF706, ZNF75D, ZNF770, ZNF800, ZNF827, ZNF862, ZNRF2, ZRANB1, ZRANB2, ZSCAN26, ZSCAN29, ZSWIM5, ZSWIM6, ZXDC, ZYG11B, ZYX, ZZEF1, ZZZ3

Genes annotated directly: confidence 2, Array (1063):
A0A286ZUD7_PIG, A0A287BDP1_PIG, A0A5G2QCF0_PIG, A2M, ABCB7, ABCC9, ABCE1, ABCG2A, ABHD12, ABHD16A, ABHD2, ABHD3, ABI3BP, ACAT2, ACLY, ACOX1, ACSL1, ACTA2, ACTC1, ACTG1, ACTN4, ACTR10, ACTR1A, ACTR2, ACTR3,
ADAMTS20, ADCYAP1R1, ADD3, ADGRG1, ADGRL3, ADIPOR2, ADNP, ADORA1, AFF4, AGFG1, AGMO, AGPAT1, AGPAT4, AGPS, AHCYL2, AIMP1, AKAP11, AKAP13, AKR1A1, AKTIP, ALAS2, ALCAM, ALDOC, ALG10, ALG11,
AMD1, AMOT, AMOTL1, ANG, ANK2, ANKIB1, ANKRD12, ANKRD17, ANKRD40, ANLN, ANTXR1, ANXA11, ANXA2, ANXA5, AP1G1, AP3M1, APEX1, APLP2, APOE, ARAP2, ARCN1, ARF1, ARFGAP3, ARFGEF2, ARHGAP21,
ARHGAP35, ARHGAP5, ARHGEF2, ARID2, ARL6IP1, ARL6IP6, ARPC2, ARRB1, ARRB2, ARRDC4, ARVCF, ASH1L, ASPA, ATAD1, ATAT1, ATF4, ATF6, ATF6B, ATF7IP, ATG4A, ATP10B, ATP11B, ATP1A1, ATP1A4, ATP1B2,
ATP1B3, ATP5F1B, ATP5IF1, ATP5MC1, ATP5MC2, ATP6V0C, ATP6V0E1, ATP6V1A, ATP6V1E1, ATP6V1G2, ATP8A1, ATP9A, ATP9B, ATRN, ATRX, ATXN1, ATXN2, B2M, B3GAT1, B4GALT5, BAG6, BAZ1B, BAZ2B, BBX, BCAS1,
BCAS3, BCL7C, BCLAF1, BEX1, BHLHE40, BHLHE41, BIN1, BIRC6, BMPR1A, BMPR2, BNIP3, BNIP3L, BPNT2, BRAF, BRD2, BSG, BTBD3, BUB3, BZW1, C16orf72, C1orf198, C1QB, C20orf194, C5orf51, C8orf37,
CACHD1, CACUL1, CADM2, CALCOCO2, CALCR, CALM1, CAP1, CAPN2, CAPZB, CAV1, CBFA2T2, CBX3, CCAR1, CCDC25, CCDC6, CCDC88A, CCND2, CCNH, CCNI, CCNT2, CCNY, CCPG1, CCSER2, CCT3, CD164,
CD47, CD59, CD9, CDC42, CDHR1, CDIPT, CDK18, CDK19, CDK4, CDKL5, CDKN1B, CDS2, CERS2, CETN2, CFH, CFI, CFLAR, CHMP2B, CHN2, CHP1, CHST10, CKB, CLASP2, CLCN3, CLDND1,
CLIC4, CLINT1, CLN8, CLOCK, CLU, CMTM5, CNGB1, CNIH4, CNN3, CNP, CNTN1, COL1A2, COL6A1, COL6A3, COPA, COPG2, CORO2B, COX6A1, COX7A2L, CPD, CPE, CPEB2, CPNE3, CPSF3, CPSF6,
CREB5, CREBRF, CRYAB, CSDE1, CSMD1, CSNK2A1, CST3, CTNNA3, CTNNB1, CTNND2, CUL1, CUL3, CX3CR1, CYB5B, CYBRD1, CYFIP2, CYLD, CYP51A1, CYTH1, DAAM1, DAAM2, DAD1, DAZAP2, DCAF7, DCTN4,
DDHD2, DDOST, DDR1, DDR2, DDX17, DDX6, DEGS1, DENND5A, DGCR2, DHRS7, DIMT1, DIXDC1, DLG1, DLG2, DLG5, DNAJB2, DNAJC1, DNAJC3, DNAJC6, DNAJC8, DNM3, DOCK10, DOCK8, DOCK9, DPM1,
DPY30, DST, DTNA, DTNB, DUSP1, DYNC1LI2, DYNLL1, DYNLL2, DYNLRB1, DYRK1A, ECE2, EDNRB, EFHD1, EGLN1, EI24, EIF1AY, EIF2A, EIF3H, EIF3L, EIF4A1, EIF4A2, EIF4E, EIF4E3, EIF4EBP2, EIF4G3,
EIF5, EIF5A, EIF6, ELAVL3, ELOVL2, ELOVL5, EMC4, ENAH, ENO1, ENOPH1, ENPP2, ENPP4, ENTPD1, EPB41L1, EPB41L2, EPB41L4B, EPHX1, EPRS1, EPS15, ERBB4, ERCC3, ERGIC2, ERP44, ESD, EWSR1,
EXOC1, EXOC2, EXOC4, EXOSC7, F1STV2_PIG, FAIM2, FAM168A, FAR1, FBXL20, FBXL5, FBXO21, FBXO32, FBXO8, FCGRT, FDFT1, FEM1B, FERMT2, FEZ1, FHL1, FKBP1A, FLOT1, FLRT3, FMNL2, FN1, FNBP1,
FOXK2, FOXN2, FOXN3, FOXO3, FRMD4A, FRS2, FTL, FUBP1, FUT8, FXYD6, FXYD7, FYCO1, FYN, G3BP1, GABARAP, GABBR1, GABRG1, GAL3ST1, GALNT10, GANAB, GATAD2B, GBA1, GCA, GDAP1, GET4,
GGN, GHITM, GLG1, GLIS3, GLS, GLT8D1, GLTP, GLUD1, GLUL, GMFB, GNA13, GNAI1, GNAI2, GNAI3, GNAZ, GNG2, GOLGA7, GOLIM4, GOSR1, GOT2, GPAT4, GPBP1, GPCPD1, GPR137B, GPR37,
GPR37L1, GPR75, GPRASP3, GRIA3, GSC2, GSK3B, GSTA4, GTF2A2, GTF2I, H3-3A, HACD2, HACD3, HBB, HDAC9, HDHD2, HECTD2, HEPACAM, HERC2, HGSNAT, HHIP, HIF1A, HIP1, HIP1R, HIPK1, HMBOX1,
HMGN4, HNRNPA1, HNRNPA2B1, HNRNPDL, HNRNPF, HNRNPK, HNRNPL, HNRNPUL1, HOOK3, HOPX, HPS3, HSD17B12, HSD17B4, HSD17B8, HSP90AA1, HSP90AB1, HSP90B1, HSPA5, HSPB8, HSPD1, HTRA1, HUWE1, I3L9Z6_PIG, I3LBH4_PIG, ID2,
IDH2, IDS, IFIT5, IFNGR1, IFRD1, IGBP1, IGFBP5, IGSF11, IL6ST, ILRUN, INO80D, INSIG1, IRAG1, ISG12(A), IST1, ITPA, ITPR2, JAK1, JAM3, JCAD, JMJD1C, JOSD1, KCNA1, KCNJ2, KHDRBS3,
KIAA0408, KIDINS220, KIF13B, KIF1B, KIF2A, KIF5B, KIFAP3, KIFBP, KLHL24, KLHL28, KLK1, KMT2A, KMT2E, KRTCAP2, LAMC1, LAMTOR5, LAPTM4A, LAPTM4B, LARP1, LDHB, LENG8, LGALS8, LGALS9, LGI3, LGMN,
LIFR, LIMCH1, LIPA, LMBRD2, LMO3, LOC100127131, LOC100154071, LOC100158121-2, LOC100515554, LOC100517166, LOC100519675, LOC100621389-5, LOC100624650, LOC100739719, LOC102164863, LOC102165761, LOC110258323, LPAR1, LPCAT3, LPGAT1, LRRC28, LRRC8B, LSAMP, LUM, LY6G5B,
LYST, MAB21L3, MACF1, MAG, MAGT1, MAL, MAOA, MAP1B, MAP2K4, MAP4K4, MAPK1, MAPRE1, MAX, MBNL1, MBNL2, MBOAT2, MCCC2, MDH1, MDH2, MEAF6, MED13, MED13L, MED28, MED6, MEF2A,
MEX3C, MGA, MGLL, MICAL3, MICU2, MIEN1, MIR328, MKLN1, MLEC, MLF2, MLLT10, MMADHC, MORF4L1, MORF4L2, MPZL1, MRAS, MRPS10, MSANTD3-TMEFF1, MSL3, MSMO1, MSN, MTCL2, MTDH, MTMR2, MTSS2,
MTUS1, MX1, MXI1, MYL12A, MYO10, MYO1D, MYO1E, NAP1L1, NAV1, NBR1, NCAM1, NCKAP1, NCOA1, NCOA6, ND4L, NDRG1, NDUFB8, NDUFS4, NDUFV2, NEDD4L, NELFCD, NEO1, NF1, NFASC, NFE2L1,
NFE2L2, NFIB, NICN1, NISCH, NKTR, NMT1, NNAT, NOL11, NOP58, NPC1, NR2C2, NR2F2, NRAS, NRXN2, NSD3, NSDHL, NTRK2, NUCKS1, NUDT3, NUDT4, NUFIP2, OAS2, ODF2, OGA, OLA1,
OMG, OPALIN, OSBPL1A, OTUD5, P2RY12, P4HA1, PABPC1, PABPN1, PADI2, PAFAH1B1, PAFAH1B2, PAK1, PAK2, PANK3, PAPOLA, PAQR6, PBX1, PBX2, PCBP1, PCBP2, PCBP4, PCK1, PCMTD1, PCSK1N, PCSK6,
PCYOX1, PDCD6IP, PDE4D, PDE8A, PDHA1, PDIA3, PDZD8, PEA15, PEDS1, PEX19, PEX5L, PGRMC1, PGRMC2, PHF20L1, PHGDH, PHIP, PHLPP1, PHYH, PIAS1, PICALM, PIGU, PIK3C2A, PIK3C3, PIK3R1, PIP4K2A,
PISD, PKIG, PKM, PKN2, PKP4, PLA2R1, PLCB4, PLD3, PLEKHA1, PLEKHA6, PLEKHB1, PLLP, PLOD2, PLP2, PLPP1, PLPP3, PLS3, PLTP, PNISR, PNRC2, POGK, POLDIP3, POLR2F, PON2, POPDC1,
POU2F1, PPA1, PPIA, PPIL3, PPM1A, PPM1B, PPP1CB, PPP1CC, PPP1R12A, PPP1R16B, PPP1R2, PPP1R9A, PPP2CB, PPP2R1A, PPP2R2C, PPP3CA, PPP3CB, PPP4R3B, PPP6C, PPT1, PPT2, PRCP, PRDM2, PRDX1, PRELP,
PRKAR1A, PRKAR2A, PRKCA, PRKCI, PRNP, PRPF8, PRRC2A, PRRC2C, PRRG1, PRRT1, PRTFDC1, PRUNE2, PSAP, PSAT1, PSENEN, PSMB4, PSMB6, PSMF1, PTAR1, PTBP2, PTMA, PTP4A1, PTPN11, PTPN13, PTPRA,
PTPRD, PTPRS, PTPRZ1, PXK, QDPR, R3HDM2, RAB10, RAB14, RAB18, RAB2A, RAB30, RAB33A, RAB5A, RAB7A, RAB9A, RABEP1, RAD23B, RALGAPA1, RALGAPB, RANBP9, RB1CC1, RBM39, RBMX, RC3H2, RDX,
REEP3, RFX7, RGS5, RHBDD2, RHOB, RHOU, RICTOR, RIGI, RMND5A, RNASE1, RNF10, RNF13, RNF146, RNF4, RPAP2, RPL19, RPL36AL, RPL4, RPL5, RPL6, RPL8, RPN1, RPRD2, RPS12, RPS24,
RPS4X, RPS6, RRAGA, RSF1, RTN3, RUBCN, RUFY2, RYK, SARAF, SAT1, SC5D, SCAMP3, SCARB2, SCD, SCD5, SDCBP, SDHA, SEC31A, SEC62, SECISBP2L, SEL1L, SELENOF, SELENOP, SEMA4D, SEMA5A,
SEPTIN11, SEPTIN7, SERINC1, SERINC3, SERP1, SETD3, SETD7, SF3B1, SF3B3, SFT2D1, SGCD, SGCE, SGPL1, SH3GLB1, SHTN1, SIK3, SLA-2, SLA-DMA, SLA-DRB1, SLAIN1, SLAIN2, SLC14A1, SLC1A3, SLC22A17, SLC24A2,
SLC25A44, SLC25A5, SLC2A3, SLC30A6, SLC30A9, SLC31A1, SLC33A2, SLC35A5, SLC38A2, SLC38A9, SLC3A2, SLC40A1, SLC44A1, SLC49A4, SLC4A4, SLC6A1, SLC6A8, SLCO1A2, SLK, SMAD4, SMAP2, SMARCA5, SMIM11, SNU13, SNX27,
SOD1, SON, SORBS1, SORBS2, SORT1, SOS2, SOX9, SPAG9, SPAST, SPCS2, SPP1, SPRED1, SPTLC2, SREBF2, SRF, SRI, SRPRA, SRRM2, SRSF1, SRSF3, ssc-miR-150, ssc-miR-181d-5p, ssc-miR-202-5p, SSR2, ST13,
STAG2, STAT1, STAT3, STAU2, STIM1, STRN, STT3A, STX16-NPEPL1, STX17, STXBP3, SUMO2, SUZ12, SYNGR1, SYPL1, TAB2, TACC1, TAF2, TAF9B, TAOK1, TAX1BP1, TBCD, TBL1XR1, TCAF1, TCF4, TEAD1,
TET1, TET2, TFG, TGFBR2, THRA, THRAP3, THSD7A, TIMP2, TIMP3, TJP1, TLE4, TLR3, TM9SF3, TMC7, TMED10, TMED2, TMEFF2, TMEM106B, TMEM117, TMEM141, TMEM254, TMEM26, TMEM278, TMEM45A, TMEM47,
TMEM9B, TMOD2, TMSB10, TMSB4X, TMTC2, TNC, TNFRSF1B, TNKS, TNKS2, TNRC6A, TOMM22, TP53INP2, TPCN1, TPD52, TPR, TRAK1, TRAK2, TRAPPC6B, TRIM9, TRIOBP, TRIP12, TRPC1, TRPC4AP, TSC22D1, TSC22D3,
TSN, TSPAN3, TSPAN7, TSPYL1, TSPYL2, TTC13, TTC22, TTLL1, TTLL7, TTYH2, TUBB, TUT4, TXNDC15, TXNIP, TYROBP, UBA1, UBA3, UBAP2, UBB, UBE2K, UBE2L3, UBE4A, UBN2, UBR4, UCHL1,
UNC5B, UQCRC2, USP22, USP24, USP25, USP30, USP32, USP54, USP7, USP9X, VAMP7, VAPB, VCAM1, VCAN, VCP, VDAC3, VEZF1, VIM, VMP1, VPS26A, VPS28, VPS29, VPS4B, VSIG4, VXN,
WAC, WASHC5, WDR82, WFDC2, WIPF2, WLS, WNK1, WSB1, WSB2, WSCD1, YEATS2, YIPF3, YPEL5, YWHAG, YWHAH, YWHAQ, YWHAZ, ZAR1, ZBTB17, ZBTB20, ZBTB38, ZBTB47, ZCCHC24, ZDHHC14, ZDHHC2,
ZDHHC9, ZEB2, ZFAND3, ZFP36L1, ZHX1, ZMAT2, ZMYM3, ZMYND11, ZNF207, ZNF644, ZNF652, ZNF664, ZNRF3

Genes annotated directly: confidence 3, Array (69):
- SPARC (secreted protein acidic and cysteine rich)
- ND1 (NADH dehydrogenase subunit 1)
- GPI (glucose-6-phosphate isomerase)
- GJA1 (gap junction protein alpha 1)
- TUBA4A (tubulin alpha 4a)
- CFL1 (cofilin 1)
- ARHGEF9 (Cdc42 guanine nucleotide exchange factor 9)
- ATP8 (ATP synthase F0 subunit 8)
- AQP4 (aquaporin 4)
- ERMN (ermin)
- COX3 (cytochrome c oxidase subunit III)
- TMEM144 (transmembrane protein 144)
- GAB1 (GRB2 associated binding protein 1)
- AGT (angiotensinogen)
- ND3 (NADH dehydrogenase subunit 3)
- FRYL (FRY like transcription coactivator)
- GFAP (glial fibrillary acidic protein)
- TMBIM6 (transmembrane BAX inhibitor motif containing 6)
- COX1 (cytochrome c oxidase subunit I)
- ND2 (NADH dehydrogenase subunit 2)
- ND4 (NADH dehydrogenase subunit 4)
- MAPRE2 (microtubule associated protein RP/EB family member 2)
- TF-2
- PGK1 (phosphoglycerate kinase 1)
- COX2 (cytochrome c oxidase subunit II)
- ABLIM1 (actin binding LIM protein 1)
- APLP1 (amyloid beta precursor like protein 1)
- LAMP2 (lysosomal associated membrane protein 2)
- SPARCL1 (SPARC like 1)
- GPM6B (glycoprotein M6B)
- TTR (transthyretin)
- MUC13 (mucin 13, cell surface associated)
- PFN2 (profilin 2)
- GAPDH (glyceraldehyde-3-phosphate dehydrogenase)
- FA2H (fatty acid 2-hydroxylase)
- EIF4H (eukaryotic translation initiation factor 4H)
- ITM2B (integral membrane protein 2B)
- CYTB (cytochrome b)
- PHYHIPL (phytanoyl-CoA 2-hydroxylase interacting protein like)
- ACTB (actin beta)
- HSPA8 (heat shock protein family A (Hsp70) member 8)
- SQLE (squalene epoxidase)
- ATP6 (ATP synthase F0 subunit 6)
- APP (amyloid beta precursor protein)
- GNAS (GNAS complex locus)
- HMGCS1 (3-hydroxy-3-methylglutaryl-CoA synthase 1)
- APOD (apolipoprotein D)
- LOC100737768 (hemoglobin subunit alpha-like)
- TMEM59 (transmembrane protein 59)
- QKI (QKI, KH domain containing RNA binding)
- MBP (myelin basic protein)
- PCDH9 (protocadherin 9)
- YWHAB (tyrosine 3-monooxygenase/tryptophan 5-monooxygenase activation protein beta)
- RPS3 (ribosomal protein S3)
- SYT11 (synaptotagmin 11)
- IGF2 (insulin like growth factor 2)
- ITM2C (integral membrane protein 2C)
- PLP1 (proteolipid protein 1)
- DBNDD2 (dysbindin domain containing 2)
- FGFR2 (fibroblast growth factor receptor 2)
- ND5 (NADH dehydrogenase subunit 5)
- NFAT5 (nuclear factor of activated T cells 5)
- SDHB (succinate dehydrogenase complex iron sulfur subunit B)
- DPYSL2 (dihydropyrimidinase like 2)
- ssc-miR-10a-5p
- ssc-miR-499-5p
- DDX39B (DExD-box helicase 39B)
- EEF1A1 (eukaryotic translation elongation factor 1 alpha 1)
- CLDN11 (claudin 11)
